Organism: Homo sapiens
Source: Probes & Drugs

Targets (19):
- ABL1 (ABL proto-oncogene 1, non-receptor tyrosine kinase): biochemical pActivity 5.11
- CAMK2A (calcium/calmodulin dependent protein kinase II alpha): biochemical pActivity 8.1
- CDK12 (cyclin dependent kinase 12): biochemical pActivity 7.0
- CDK2 (cyclin dependent kinase 2): biochemical pActivity 6.42
- CDPK1: biochemical pActivity 7.51
- CSK (C-terminal Src kinase): biochemical pActivity 6.29
- CSNK1A1 (casein kinase 1 alpha 1): biochemical pActivity 5.82
- CSNK1E (casein kinase 1 epsilon): cellular pActivity 7.85
- FYN (FYN proto-oncogene, Src family tyrosine kinase): biochemical pActivity 6.0
- LCK (LCK proto-oncogene, Src family tyrosine kinase): biochemical pActivity 6.34
- MAPK14 (mitogen-activated protein kinase 14): biochemical pActivity 6.12; cellular pActivity 5.8
- MAPK8 (mitogen-activated protein kinase 8): biochemical pActivity 6.72
- PRKACA (protein kinase cAMP-activated catalytic subunit alpha): biochemical pActivity 6.3
- PRKD1 (protein kinase D1): biochemical pActivity 6.6; cellular pActivity 5.99
- PRKD2 (protein kinase D2): cellular pActivity 6.11
- PRKD3 (protein kinase D3): cellular pActivity 6.21
- PRKG1 (protein kinase cGMP-dependent 1): biochemical pActivity 7.51
- RIPK2 (receptor interacting serine/threonine kinase 2): biochemical pActivity 6.89
- SRC (SRC proto-oncogene, non-receptor tyrosine kinase): biochemical pActivity 5.66

Compound: PP1 analog II
